prenylation
Xenopus tropicalis, Gene Ontology annotations

The covalent attachment of a prenyl group to a molecule; geranyl, farnesyl, or geranylgeranyl groups may be added.

Identifier: GO:0097354
Parent terms: is a metabolic process
Aspect: biological process
Evidence codes: IEA electronic annotation

Genes annotated directly (2):
- fntb (farnesyltransferase, CAAX box, subunit beta): acts upstream of or within, IEA
- rabggta (Rab geranylgeranyltransferase subunit alpha): acts upstream of or within, IEA
